Organism: Homo sapiens
Source: Harmonizome dataset Pathway Commons Protein-Protein Interactions
Set type: interacting protein
Association: protein-protein associations from low-throughput or high-throughput protein-protein interaction data
Measurement: association by data aggregation

Genes (188):
MTA1, CXCL10, ZNF516, HDIP1, DNMT1, ZNF335, CHD3, UBTF, MTA2, NFIC, HMGB1, ZNF687, ZHX3, PFDN5, YEATS2, ZNF217, ESR1, GATAD2A, ARID1A, SMARCC2, CTCF, CSNK2B, UHRF2, APEX1, MTA3,
PKNOX1, IKZF2, TERF2, GATAD1, WIZ, PRMT5, UBP1, NR2F2, DDX39B, VRK1, ARID2, THYN1, MIER3, PWWP2A, ADH5, RCOR2, PCNA, ADNP, INO80E, BCL11A, DNAJA1, EHMT1, SUDS3, TFCP2, HMGB3,
TERF2IP, SP3, KDM5A, TFCP2L1, MDM2, RBBP7, TRIM27, SNRNP70, CLOCK, SIN3A, LAMTOR3, ARID4A, ZNF462, RERE, TACC3, ZBTB7A, CHRAC1, PPP6R3, CABIN1, PHF21A, MIDEAS, SP1, S100A8, CDK2AP1, PFDN2,
CD8A, WDR77, SAP130, USF2, RREB1, BEND3, CTBP1, MTCL3, VBP1, ARID5B, MBD3L1, PARP2, BCL11B, BBX, ZBTB7B, PRR11, SAP30L, GSE1, TRMT61A, ESD, PRDM16, HMGB2, KDM5B, TBL1XR1, NFIA,
APPL1, IKZF1, KPNA3, ZMYM3, NR2F6, NFATC2, SOX2, CDK2AP2, TFAP4, DHX9, RAD50, PRMT1, MIER2, SINHCAF, CKAP5, CREBBP, BRMS1, TXNDC5, ZNF827, TRERF1, MBD3, NGEF, SIN3B, EHMT2, SAP30,
ZNF592, HPF1, PTK2B, CHD4, SMARCE1, EMSY, KDM1A, CSNK2A1, SLC1A2, KPNA4, ZMYM2, ZNF609, RAN, ARID4B, HMG20B, GPN1, ZNF521, PHF12, BRCA1, RB1, GTF2I, NAV3, TTF2, ACADM, BRMS1L,
ING1, SRRM2, IDH2, HDAC2, ZMYND8, MBD3L2, NR2F1, ESRRA, DNTTIP1, MDC1, GATAD2B, ZNF512B, HINFP, RCOR1, HMG20A, KPNA1, IPO5, WDR5, BTAF1, RCOR3, CDYL, SMARCB1, HDAC1, NARS1, ING2,
TNRC18, KPNA6, MIER1, ZZZ3, BRD7, UBC, POLE2, ZBTB2, TOPBP1, EIF3A, RBBP4, PFDN6, ACTL6A

Gene set: MBD2
methyl-CpG binding domain protein 2. DNA methylation is the major modification of eukaryotic genomes and plays an essential role in mammalian development. Human proteins MECP2, MBD1, MBD2, MBD3, and MBD4 comprise a family of nuclear proteins related by the presence in each of a methyl-CpG binding domain (MBD). Each of these proteins, with the exception of MBD3, is capable of binding specifically to methylated DNA. MECP2, MBD1 and MBD2 can also repress transcription from methylated gene promoters. The protein encoded by this gene may function as a mediator of the biological consequences of the methylation signal. It is also reported that the this protein functions as a demethylase to activate transcription, as DNA methylation causes gene silencing. Two transcript variants encoding different isoforms have been found for this gene. [provided by RefSeq, Feb 2011] (NCBI Entrez Gene Database, 8932)
Link: http://www.ncbi.nlm.nih.gov/gene/8932
